GO term: nuclear-transcribed mRNA catabolic process
Species: Nakaseomyces glabratus CBS 138
Database: Gene Ontology annotations
Description: The chemical reactions and pathways resulting in the breakdown of nuclear-transcribed mRNAs in eukaryotic cells.
Identifier: GO:0000956
Synonyms: nuclear mRNA breakdown; nuclear mRNA catabolism; nuclear mRNA degradation
Parent terms: is a mRNA catabolic process
Child terms with annotated genes: nuclear-transcribed mRNA catabolic process, nonsense-mediated decay (3); nuclear-transcribed mRNA catabolic process, deadenylation-dependent decay (2); nuclear-transcribed mRNA poly(A) tail shortening (2); nuclear-transcribed mRNA catabolic process, deadenylation-independent decay (2); nuclear-transcribed mRNA catabolic process, non-stop decay (2); nuclear-transcribed mRNA catabolic process, no-go decay (1); nuclear mRNA surveillance (6)
Aspect: biological process
Evidence codes: IEA electronic annotation

Genes annotated directly: acts upstream of or within, IEA (5):
CAGL0M05159g, CAGL0C01925g, CAGL0G03465g, CAGL0L05544g, CAGL0L10120g

Further genes annotated to more specific terms (15):
- CAGL0B04675g
- CAGL0D04312g
- CAGL0D06182g
- CAGL0E02585g
- CAGL0G09317g
- CAGL0H03949g
- CAGL0H04411g
- CAGL0J02200g
- CAGL0K01309g
- CAGL0L02277g
- CAGL0L04004g
- CAGL0L11792g
- CAGL0M03553g
- EPA14a (EPA14a)
- EPA14b (EPA14b)
